Gene set: meiosis I (GO:0007127)
Species: Caenorhabditis elegans
Database: WormEnrichr library GO Biological Process AutoRIF
Set type: genes linked to the term through PubMed papers that mention both

Genes (234):
AC3.5, acer-1, acr-16, add-1, air-2, akir-1, anc-1, ani-1, anp-1, arl-8, aspm-1, atl-1, atz-1, brc-1, brc-2, brd-1, bub-1, cam-1, cdc-25.3, cdc-48.1, cdc-48.2, cdk-1, cdk-2, ced-10, ced-13,
cep-1, cgh-1, chk-2, chs-1, cids-2, cls-2, cls-3, coh-3, coh-4, cosa-1, cpar-1, cra-1, cul-2, cul-3, cul-4, cwn-2, cya-1, cyb-1, cyb-2.1, cyb-2.2, cyb-3, cye-1, daf-14, daf-2, daf-3,
daf-7, daf-8, dhc-1, dlc-1, dog-1, dpff-1, dpy-27, dpy-28, drh-3, dsb-1, dsb-2, dsh-1, dyn-1, egg-3, egg-4, egg-5, egl-1, ego-1, egrh-1, ekl-1, emb-1, F15E6.3, F46C5.9, fan-1, fbf-1,
fbf-2, fcd-2, fem-3, fog-2, gap-3, gck-3, gei-17, gen-1, gfi-3, gld-1, gld-2, gld-4, glp-1, glp-4, glr-1, goa-1, gpr-1, gsp-1, gsp-2, gsp-3, gsp-4, hal-2, hal-3, hcp-3, hecd-1,
helq-1, him-14, him-17, him-18, him-19, him-3, him-6, him-8, hpl-1, hpl-2, htp-1, htp-3, hus-1, ife-2, ify-1, kin-18, kle-2, klp-15, klp-16, klp-18, klp-19, klp-7, ksr-2, lab-1, lag-2,
let-60, lig-4, lin-17, lin-41, lin-5, lis-1, lrr-1, ltah-1.1, ltah-1.2, mbk-2, mdf-1, meg-1, mei-1, mei-2, mel-26, mep-1, mes-2, mes-4, mesp-1, mett-10, mog-2, mog-3, mpk-1, msh-5, mus-81,
mys-1, nmy-2, npp-16, oma-1, oma-2, ooc-5, par-6, pgl-1, pgl-3, pkc-3, plk-1, plk-2, pos-1, ppfr-1, pph-4.1, pph-6, prom-1, puf-8, rab-5, rab-7, rack-1, rad-51, rde-2, rec-1, rec-8,
rfl-1, rfs-1, rnp-3, rrf-1, rtel-1, sacy-1, saps-1, scc-3, sep-1, set-1, set-4, sfa-1, sgo-1, sir-2.1, slx-1, smc-3, smc-4, smc-5, smo-1, snx-6, spd-1, spd-3, spe-27, spe-45, spe-46,
spe-9, spn-4, spo-11, spr-1, spr-5, such-1, sun-1, sygl-1, syp-2, syp-3, syp-4, tcc-1, teg-1, tpxl-1, tra-2, trd-1, twk-1, uaf-1, ubc-18, ulp-1, unc-116, unc-84, vps-34, wapl-1, wee-1.3,
wrm-1, xnd-1, xol-1, xpf-1, Y67D8C.9, zen-4, zhp-3, zyg-1, zyg-12
